# Corneal Dystrophy, Band-Shaped

Organism: Homo sapiens
Source: DisGeNET, all sources
Class: Disease or Syndrome

Score 0.1 to 0.3 (6):
SLC4A4, JAG1, GNAS, OVOL2, NOD2, COL18A1

Score below 0.1, mostly text-mined (1):
- PDCD1 (programmed cell death 1)

UMLS: C0155120
